# metal resistance: normal (copper(2+))

Organism: Candida albicans SC5314
Source: Candida Genome Database phenotype annotations

Genes whose perturbation gives this phenotype (1):
- PEP7 (Pep7p): null, heterozygous diploid, classical genetics PMID:17005990

Parent terms: is a metal resistance: normal
